# 18519693-Table1

Organism: Homo sapiens
Source: Harmonizome dataset GeneSigDB Published Gene Signatures
Set type: PubMedID
Association: gene-PubMedID associations by PubMedID of publication reporting gene signature
Measurement: association by data aggregation

Genes (183):
ABI2 ABLIM1 ACVR1 ACVR2A ADCY3 ANAPC1 ANAPC7 ARHGAP35 ARPC2 ARPC5 ATF4 BAIAP2 BCL2 BDKRB1 BDKRB2 BMPR2 BRAF BUB1B BUB3 CACNG6 CACYBP CALM1 CALM2 CAPN2 CASP1
CASP7 CCL2 CCL7 CCNB1 CCND2 CCNH CD40 CDC16 CDC23 CDC25B CDC27 CDK4 CDK5 CDK6 CDKN1A CFL1 CLCF1 COL5A3 COL6A1 COL6A2 COL6A3 CRK CSF1 CSK CSNK1A1
CSNK1E CSNK1G1 CSNK2A1 CSNK2B CYCS DAAM2 DAXX DFFA DIAPH1 DKK2 DUSP14 DUSP5 DUSP6 EIF4EBP1 EXOC7 FAS FGFR1 FOS FYN FZD3 FZD8 FZD9 GADD45A GNA13 GNAI3
GNAS GSN GUCY1B1 HDAC2 HSPA8 IBSP IKBKB IL18R1 IL1RAP IL6ST IQGAP3 IRAK3 IRS1 IRS4 ITGA2 ITGA3 ITGA7 ITGAV ITGB7 ITPR2 JUN JUND LAMB1 LIF LIMK1
LRRC4C MAD2L2 MAP3K4 MAP4K4 MAPK1 MCM2 MCM3 MCM6 MDM2 MKNK2 NCKAP1 NFAT5 NFKB1 NFKB2 NRAS NRP1 PAK1 PAK2 PAK3 PCK2 PCNA PDGFC PDGFRB PFN1 PIK3R5
PKM PLCB1 PLXNA1 PLXNA2 PPP1CA PPP1CC PPP2CA PPP3CB PRKAB1 PRKAG2 PRKAR2A PRKDC PRLR PSEN1 PTTG1 PXN PYGB RAC1 RASA1 RBL1 RIPK1 RPS6 RPS6KA3 RRAS2 RUVBL1
SEMA3A SEMA4F SMAD3 SMAD4 SOCS6 SPP1 SSH1 STMN1 TBL1XR1 TGFB1 TIAM1 TLN2 TNC TNFRSF10A TNFRSF10B TNFRSF10D TNFRSF12A TNFSF15 TNFSF18 TNFSF4 TNFSF9 TP53 TUBB TUBB4B UNC5B
VASP WASL WNT2 WNT5A WNT8B YWHAB YWHAQ YWHAZ

Study: PMID:18519693
Link: http://genesigdb.org/genesigdb/signaturedetail.jsp?signatureId=18519693-Table1
